Organism: Homo sapiens
Source: Harmonizome dataset Klijn et al., Nat. Biotechnol., 2015 Cell Line Gene CNV Profiles
Set type: cell line
Association: gene-cell line associations by copy number variation of gene across cell lines
Measurement: copy number variation by microarray

High copy number (1642):
PSMB3, SRCIN1, FBXO47, SPMAP1, EPOP, MIR4734, LINC00299, LOC440434, MAT2A, ARHGAP23, MIR4726, MIR4727, TMEM150A, PIP4K2B, USP39, GPR179, TBC1D3, CAPG, ATOH8, LOC100287808, PCGF2, LASP1NB, SFTPB, VAMP5, VAMP8,
LOC100510707, SH2D6, LASP1, LOC100630918, PLXDC1, GNLY, SNORA21, MRPL45, YWHAEP7, GGCX, CISD3, MLLT6, C2orf68, ST3GAL5, RNF181, RPL23, TBC1D3F, CWC25, LINC00298, ELMOD3, MIR4298, NR1D1, THRA, MED24, FBXL20,
HNF1B, MSMB, MRGPRG, MRGPRG-AS1, DUSP14, TADA2A, SYNRG, SOX11, RSAD2, DDX52, CMPK2, SILC1, LINC00487, FOXI1, LINC01249, OR52B4, MED1, MGAT5B, ZNF595, RNF144A, GRASLND, KCNIP1, SYT8, TNNI2, CYB5R2,
SOCS7, LTO1, PDLIM5, TRIM21, LOC284950, CCND1, MAT2B, HMMR, NUDCD2, CCNG1, PHTF1, NAV3, LOC100505620, CSF3, PSMD3, ART5, TRPC2, CACNB1, E2F7, ARL5C, RPL19, LOC100506274, LOC727803, STAC2, OR7E12P,
TSSC2, ZNF195, MIR193A, MIR4725, MIR365B, MIR4724, MRGPRE, LOC400940, FGF3, FGF4, FGF19, OR51D1, OR51E1, CCL4, CCL3, ZDHHC19, OR52K1, OR52M1, LOC100506082, OR51E2, PIK3C3, TSPAN2, TSHB, LINC02584, NAA11,
GK2, LGALS9, BANK1, PPP3CA, ANO1, SDHAP2, MIR4451, ARL1, OR52K2, ZNF718, LINC01088, MIR570, MIR570HG, EMCN, MUC20, LINC00885, SLC51A, PCYT1A, KIDINS220, ID2, ID2-AS1, CORO6, TP53I13, ANKRD13B, GIT1,
OR2V2, ABHD15, LINC00709, MIR5705, BMPR1B, DSPP, SYT6, KSR1, HSD17B13, SEC24B-AS1, MTTP, RSBN1, EFCAB5, PPP3CA-DT, MIR1255A, MIR4452, PDHA2, SYCP1, GSDMA, ORMDL3, LRRC3C, GSDMB, WASHC3, BMP3, CNMD,
SUGT1, PRKG2, UNC5C, PCDH8, OLFM4, MIR4522, LOC100131347, LRRC37A11P, MIR302F, MIR576, NEUROG2, FAM25HP, ATOH1, MIR297, BMPR1B-DT, NEUROD2, RPL34-DT, RPL34, LINC01216, SSH2, TRIM33, CDK12, DMP1, SLC39A8, DSG1,
OLFML3, AP4B1, DCLRE1B, HIPK1, BCL2L15, AP4B1-AS1, ANTXRL, MIR759, DSG4, TBC1D3P5, C4orf54, PTPN22, AGAP9, CTSLP2, FAM25G, ANXA8, BMS1P2, HNRNPA1L2, DENND2C, BCAS2, AMPD1, NRAS, PTPN13, CSDE1, SIKE1,
IBSP, MEPE, MYOZ2, HSP90AB3P, AFF1, PCAT4, PAPSS1, PPP1R1B, PGAP3, TCAP, PNMT, ERBB2, STARD3, WSB1, SGMS2, HSD17B11, NUDT9, UGT8, MIR577, LOC100507209, CACNA1G-AS1, OSTC, HAND2, OVCH2, PITX2,
ENPEP, KLHL8, ANTXR2, H2AZ1, LOC256880, DNAJB14, RASGEF1B, DDIT4L, MAP9, PRDM5, CYP2U1, C4orf36, LOC100506746, SLC10A6, DKK3, DAPP1, LAMTOR3, PDE5A, LOC645513, DKK2, USP53, FABP2, ARLN, LINC01061, LOC100507306,
NDNF, TNIP3, TBCK, TRPC3, BBS7, GIMD1, AIMP1, ZNF703, LINC00575, TMEM150C, HADH, SEC24B, LEF1-AS1, ENOPH1, TENT5C, TSPAN5, ARSJ, SPARCL1, MIR1243, HNRNPD, HNRNPDL, HAND2-AS1, LINC00616, MIR575, FAM13A-AS1,
SLC4A7, CTSO, TDO2, ASIC5, PKD2, MIR4728, HERC5, PIGY, SHROOM3, HERC6, NPY2R, FAM13A, SMIM43, PP12613, EXOSC9, CCNA2, SULT1E1, SULT1B1, MRPL1, CABS1, STATH, HTN3, CSN2, TPRG1-AS2, CSN1S1,
HTN1, CSN3, CSN1S2AP, FDCSP, CSN1S2BP, PRR27, ODAM, LINC00907, LEF1, SPP1, MIR548AH, MIR4450, INSC, ABCG2, CCDC158, STBD1, QRFPR, MUC7, MELTF-AS1, ETNPPL, OPRPN, APOD, LOC100506191, LOC654342, HPGD,
SMR3A, GUCY1A1, SPATA20, ANXA3, MELTF, SPRY1, LINC01094, C17orf78, THRB-AS1, MIR4792, UBE2E2-DT, LOC100506085, HERC3, AADAT, C4orf33, HSP90AA6P, NAP1L5, RNU6-33P, MIR4276, FAM47E-STBD1, GPRIN3, SMR3B, NEK10, LINC00691, CNOT6L,
RPL15, NKIRAS1, ANXA5, NR1D2, PLRG1, MIEN1, FGB, THRB, LOC100507639, PPM1K, GUCY1B1, UGT2A1, UGT2A2, CMC1, AZI2, FAM47E, FGA, FGG, MFAP3L, NEK1, AMTN, UBE2E1, UTP20, CXCL13, LINC00499,
SH3RF1, FRAS1, NCOA4, LINC00693, DCHS2, FBXW7, ZCWPW2, SYT9, ZNF827, TOLLIP, CTTN, PPFIA1, MUC5B, LOC441025, MIR548K, LRRC3B, CLCN3, LINC00290, AGAP4, LOC100652807, TIGD2, TBC1D9, RNF150, SLEAR, ALPK1,
NPNT, CACNA1G, SNCA, HPF1, SEPTIN11, ZPBP2, GRB7, SCD5, TOLLIP-DT, LRAT, ELMOD2, MGAT4D, ANAPC10, OTUD4, UCP1, CLGN, ABCE1, SCOC, IKZF3, MUC6, LOC100131826, MAML3, TRAPPC11, CCNI, CCNG2,
TMEM273, GGT8P, FAT1, LOC100505685, UGT2B4, SDC2, GC, AP2A2, PCDH18, STOX2, NR3C2, SLED1, RBM46, WASHC2C, NOAZFP, MIR4294, ANXA2P1, FADD, OR2V1, LOC100506253, SCOC-AS1, SOWAHB, MGST2, ASB5, SMIM31,
TSPAN4, RARB, POLR2L, CHID1, LOC100131262, PLEKHF2, CFAP418-AS1, IL15, SGO1, SGO1-AS1, VSTM4, PRSS48, PARM1, LINC01098, GK3, MIR4791, KLHL2, LINC01298, TRIM60, TMEM192, ACTR3BP2, GRM7, MIR3140, LOC100507388, TRIML2,
FHIP1A, BTC, PRMT9, CFAP418, SPATA4, TMEM154, FAM170B-AS1, WDR17, MIR4453HG, MIR4453, WDFY4, ARFIP1, LOC731424, LINC01060, FAM170B, UGT2B7, PDLIM3, GLUD1P2, SHLD2P1, CPE, ENPP6, CD151, LINC01091, UGT2B28, TRIM61,
GATB, TKTL2, TMA16, APELA, TRNT1, CRBN, NEIL3, SNCA-AS1, KAT2B, DCTD, MIR3135A, MIR578, HHIP, SLC6A11, CLDN24, EFHB, ART1, TMEM43, MSMO1, ZFAND4, IRF2, ARHGAP10, XPC, CLDN22, PP2D1,
SPOCK3, LOC100505784, LINC00606, FHDC1, ZNF275, SPCS3, HSP90AA4P, TMEM184C, COL25A1, FGD5-AS1, CRACR2B, SH3BP5-AS1, TIGD4, FGD5, CDKN2AIP, CCDC110, MIR3945, FGD5P1, CFAP96, UGT2B11, NR2C2, UFSP2, ANKRD37, LRP2BP, CAPN7,
RWDD4, LSM3, SNX25, NPY1R, NAF1, NPY5R, MOB2, MIR4454, SORBS2, LOC391722, MIR4799, FAM223A, CTAG1A, IKBKG, G6PD, FAM3A, ANP32CP, PALLD, KLKB1, F11, CFAP97, PIGZ, MGC45800, SFRP2, SYNPO2,
HELT, AREG, SLC25A4, MUC2, HAUS7, ZFP92, TREX2, FAM218A, CHCHD4, PPFIBP2, MARCHF1, RAB11FIP1, ADGRA2, BRF2, ERLIN2, LOC728024, CRIPAK, PLPBP, SETMAR, EDNRA, TEX28, OPN1MW, OPN1MW2, COL6A4P1, MRPS25,
RBSN, TBC1D5, BCAP31, PNCK, SLC6A8, TMEM187, MIR3202-2, MIR3202-1, HCFC1, CCNQ, MIR718, ABCD1, AVPR2, NAA10, PDZD4, IRAK1, RENBP, ARHGAP4, L1CAM, PLXNB3, SSR4, IDH3G, SRPK3, DUSP9, GOT1L1,
ADRB3, LOC649201, PNMA3, PNMA6A, PNMA6B, MAGEA1, ARHGAP24, RAPGEF2, RPLP2, SNORA52, PNPLA2, LOC100506518, LOC171391, PIDD1, CEND1, SLC25A22, SLC6A1, MECP2, RNF175, LOC100507054, CDHR5, IRF7, BRSK2, TLR2, LOC389247,
PHRF1, ING2, MTNR1A, SYT15, LRRC18, CTAG1B, FAM223B, CTAG2, GAB3, FAM149A, GATD1, SEC13, DKC1, SNORA36A, MIR664B, SNORA56, GHRLOS, GHRL, LINC00852, FLJ38576, SLC6A1-AS1, SCT, HHIP-AS1, MPP1, TPRXL,
EGOT, SMIM9, ATP2B2, LOC728175, SUMF1, TLR3, TATDN2, HRH1, RAB5A, ITPR1, TKTL1, CD81, LSP1, CYP4V2, TSSC4, WNT7A, IL5RA, UBL4A, LAGE3, SLC10A3, PLXNA3, GDI1, EMD, DNASE1L1, FAM50A,
FLNA, SNORA70, ATP6AP1, RPL10, TAFAZZIN, TRPM5, ATG7, ATP2B3, MIR1305, LOC100133039, SCGB1C1, LOC653486, RIC8A, CIMAP1A, LOC100134822, LINC01001, BET1L, ZNF185, EREG, PNMA5, BGN, SIRT3, DCLK2, MIR378B, COLQ,
MIR4270, MUC4, IRAK2, OPN1LW, GPRIN2, EAF1, METTL6, KRTAP5-1, DUSP8, TSPAN32, KRTAP5-AS1, DEAF1, EIF4EBP1, VGLL4, CNTN4, TENM3, TALDO1, PTPN20, FAM25C, FRMPD2B, BMS1P1, MIR210, LOC143666, MIR210HG, TRIM2,
RASSF7, MMRN1, EPS8L2, C11orf21, TMEM80, ASCL2, FAM194C, DRD4, F8, BRCC3, FUNDC2, MTCP1, CMC4, F8A1, H2AB1, MIR1184-1, MIR885, SH3BP5, NPY4R, IQSEC1, LOC100128644, LSM1, BMS1, PLCL2, BMP7,
EXOC6B, RPL32, AURKA, SNORA7A, KRTAP5-3, KRTAP5-2, GRIP2, SLC6A6, MYOD1, MARCHF8, PTDSS2, RNH1, LINC01093, MIR4455, SIGIRR, ANKRD28, SLC7A13, MICAL2, OR13A1, MIR3714, CCDC174, C10orf71-AS1, FANCD2OS, BRK1, VHL,
C10orf71, FANCD2, STAR, YWHAZ, ANO9, SYN2, KCNQ1, CAND2, ALOX5, RET, CSGALNACT2, RAD51D, TMEM131L, HRAS, LMNTD2, LOC692247, MIMS2, TIMM23B, CNTN6, MIR5100, OGDHL, HACL1, LOC100130539, TAMM41, MTMR14,
HNRNPF, BHLHE40, RBMS3, ASH2L, MIR3134, EMX1, FXYD4, FBXO41, KCNC1, SMYD5, PRADC1, CCNYL2, FRMPD2, UNC45B, SLC7A11-AS1, CCT7, TIMM23, RAD51L3-RFFL, TPRG1, LINC00534, FBLN2, PKP3, MIR4790, LMCD1, SERGEF,
LOC100506272, SLC67A1-AS, RMDN1, TIMP4, RFFL, LOC401052, CIDECP1, EMC3-AS1, EMC3, B4GALNT4, CDKN1C, RBP3, KCNQ1DN, ZNF488, FNDC8, SSUH2, H19, MIR675, MRPL23-AS1, RASGEF1A, NLE1, PSMD13, LRRC56, MRPL23, SLC67A1,
TMEM40, LOC441666, BHLHE40-AS1, ARHGAP22, ZNF487, ZNF32-AS3, MIR563, ZNF32-AS2, ZNF32-AS1, ZNF32, SFXN5, RAB11FIP5, LINC00842, PHLDA2, LINC00312, NAP1L4, ZNF485, MIR3156-1, ANKRD30BP3, TNNT3, NLRP6, NOTO, LINC00620, ZNF33B, DEPP1,
CXCL12, TUB, ATP6V0D2, WWP1, OXNAD1, RASSF4, RFTN1, C10orf53, LINC00839, PGGHG, SLC39A11, SNORA54, BTD, ZNF239, RIC3, AGAP6, OTOG, EDEM1, HNRNPA1P33, RSU1P2, SRGAP3, SLC26A7, LIG3, IGF2, TMEM72-AS1,
LMCD1-AS1, LOC100293612, LOC100128554, HNRNPA3P1, CHRNA10, OSBPL5, ZNF22-AS1, LOC100505870, CARS1, LOC100126784, CNTN4-AS2, ZNF385D, NECAB1, MIR4661, USH1C, SRGAP3-AS2, DRGX, CPT1A, LINC00841, ASIC2, DPH3, IGHMBP2, OGG1, BRPF1, ZNF37BP,
CAMK1, DCHS1, GAL, TADA3, ARPC4, CTCFL, KCNQ1OT1, MIR483, ARPC4-TTLL3, EIF3F, WASHC2A, NOS2, IGF2-AS, SNORA3A, RPL27A, SNORA3B, NAV2, NLRP10, CCL2, CRELD1, CCL7, MRPL21, MC3R, CPNE9, SRGAP3-AS3,
ARL8B, TESMIN, OXTR, PRRT3, ODF1, JAGN1, CIDEC, IL17RE, IL17RC, PGBD3, ERCC6, TPP1, PMEPA1, GDF2, PRRT3-AS1, GDF10, TRIM78P, LRRC69, KCNMB1, ZNF830, MRGPRX2, MIR4486, CCT6B, ZDHHC13, RAB11FIP4,
CAV3, TRIM6, IFITM3, IFITM1, MIR4686, IFITM2, IFITM5, TRIM6-TRIM34, TH, INS-IGF2, INS, TRIM34, SPR, ZNF22, TTLL3, OR51S1, RPUSD3, ALMS1, PCK1, MRPL17, TIMM10B, ARFIP2, DENND5A, GALNT15, FAM95A,
SOX6, ZBP1, DBX1, CCL11, PROM2, MRPS5, ZNF514, ZNF2, MRGPRX4, C4orf51, LINC00840, TMEM72, TRIM5, LINC00619, MRGPRX3, OR51G2, CCKBR, CNGA4, C11orf42, FHIP1B, SAA3P, EGR4, SAAL1, CSTF2T, OR51A7,
MIR4694, DAZL, ACSL1, RNF141, MAPK8, HPS5, NAT8, NAT8B, TPH1, OR51T1, DEFA4, TRIM3, TRIM66, CHAT, SLC18A3, MIR5691, PROCA1, SNORD4B, SNORD4A, TLCD1, SNORD42B, SNORD42A, RPL23A, RAB34, GRIK1,
ILK, TAF10, XKR5, PXDN, RRP8, PIP4P2, GTF2H1, OR52B2, LYVE1, NAV2-AS5, CCL13, BAG4, HPX, CCL1, NAV2-AS4, OTUD6B-AS1, OTUD6B, CYP26B1, MIR3159, C8orf88, AMPD3, OR52W1, CBLN4, SAA2, KCNIP3,
IRAG1-AS1, MAL, FAHD2A, CHL1, CSRP3, E2F8, OR10A2, OR10A5, OR10A4, OR51G1, OR6A2, OR51F2, OR2AG1, CCL8, CAMK2D, DYNLT2B, KRT8P41, ADAMTS2, IRAG1, MTRNR2L8, MIR4485, TRIM22, UEVLD, SDF2, TRIM43B,
SUPT6H, APBB1, TSG101, PTPN5, ALMS1P1, SAA2-SAA4, MIR605, SAA1, OR10A3, ABCC8, SCUBE2, OR51F1, OR2AG2, LDHA, MIR4532, OR52B6, LDHAL6A, DENND2B, OR10A6, CHL1-AS2, NUP98, LDHC, OR51I1, TIAM1, TMPO,
SAA4, ADM, PLEKHA7, LOC494141, SPTY2D1, LOC283299, SMPD1, OR52H1, DNHD1, OR52R1, ASAH2, KRTAP13-1, TMEM41B, OR2D2, ASCL3, LOC100288619, OR56B1, NEK8, TMEM9B, NRIP3, LOC643085, GTPBP4, LOC100130964, DGKA, MISFA,
C11orf16, KRTAP19-6, KRTAP19-7, KRTAP6-3, AKIP1, KRTAP22-2, KRTAP22-1, KRTAP6-2, KRTAP6-1, NCR3LG1, WDR37, SLC35G3, NLRP14, PMEL, TUBA1C, GREB1L, ZNF214, LMO1, RBMXL2, OR51A2, OR51A4, OLFML1, TMEM132E, GS1-24F4.2, KRTAP20-4,
KRTAP20-1, SNORD97, EIF4G2, DAXX, ZBTB22, GVINP1, IGSF22, AA06, SLC25A3, HDAC11, GRM6, SNORA53, OR56B4, CTR9, LYRM4, KCNJ11, CAMK1D, ROCK1, CDK2, UBQLNL, UBQLN3, MIR302E, RAB5B, SLFN5, OR51Q1,
TMPO-AS1, TMEM132E-DT, STK33, LOC643770, OR52D1, IPO7, AQP5, SNORA23, GRIK1-AS1, EIPR1, OR51I2, MIR3164, KRTAP15-1, KRTAP19-2, KRTAP19-3, KRTAP19-1, KRTAP19-4, KRTAP13-4, KRTAP13-3, C11orf58, PRPH, ZNF215, KRTAP19-5, DEFA6, IDI2,
LARP4B, OR5E1P, OR5P3, MRGPRD, PLEKHG7, OR2D3, OR51V1, MIR3691, TMEM86A, KRTAP20-3, KRTAP20-2, ZBED5-AS1, ZBED5, DEFB1, KRT72, TAPBP, BLTP2, CSNK2A3, SLC9A7P1, HBB, MMP26, GRIK1-AS2, KRT73, LINC00307, CLDN8,
KRT8, WDR46, PFDN6, B3GALT4, RGL2, RPS18, SBF2, OR7E14P, BCDIN3D-AS1, BCDIN3D, HBBP1, HBD, HBG1, FAIM2, LOC100508408, PIK3C2A, RPS13, SNORD14A, SNORD14B, IKZF4, HBG2, RPS26, CIDEB, LTB4R2, MIR1251,
RMST, LTB4R, NOP9, EEA1, TMEM198B, MMP19, AQP6, SUOX, MIR135A2, POLDIP2, MIR4723, TNFAIP1, VMA12, DNAJC14, SARNP, ORMDL2, DHRS1, TMEM97, TUBA1A, MIR4303, MIR4495, TROAP, C1QL4, MIR4327, KRTAP13-2,
AQP2, TAF3, SLC6A5, PYM1, PA2G4, COL23A1, GAD2, TUBA1B, ERBB3, MYG1, SGMS1, ATF6B, FKBPL, GZMK, KRT74, IFT20, PGAP2, RHOG, PPT2-EGFL8, EGFL8, IDI2-AS1, RACGAP1, STIM1, KRTAP21-3, DIP2C,
SEBOX, OR5P2, ESCO1, IDI1, SNRPD1, ADARB2, MRGPRF, C4A, SVIP, PMCH, KRTAP21-2, KRTAP21-1, C4B, DXO, TNXB, TNXA, WHR1, CYP21A1P, C4B_2, CYP21A2, TRABD2A, PARPBP, ABHD3, RNU6-36P, C11orf40,
PPP1R3G, NCKAP5L, CLDN17, ESM1, MIR320C1, OR52L1, ADCY4, KRTAP26-1, PRPF18, VPS52, H2BC5, NUCB2, LOC644656, HBE1, KRTAP24-1, KRTAP25-1, H1-4, GMDS, ZNF143, PFDN5, CDK17, SKIC2, OR52N5, ELK3, PSMG4,
KRT5, SS18, SCN8A, NUP37, OR51L1, PPT2, LOC100507547, PRRT1, LINC00200, LINC00596, ANKRD20A8P, OR52A1, OR52A5, RABGGTA, OR51M1, KRT71, OR51B4, NEDD1, PITRM1-AS1, IL23A, VTN, RSKR, LOC100506258, CAVIN3, ESPL1,
SPAG5-AS1, A1CF, SVIL2P, PRMT3, UQCC2, MIR3934, TPCN2, TGM1, ZC3H10, RPL41, GPM6A, TRAPPC12, MIR4687, ESYT1, DIP2C-AS1, MIR5699, RND1, ASAH2B, FARS2, AAAS, POC1B, MIR4481, NABP2, RNF41, SLC39A5,
LOC283332, KRT77, LOC442028, OR52N4, NELFE, MIR1236, SLFN13, SLFN12, CFB, SPMIP11, MIR4701, ADCY6, CACNB3, CCDC179, GDF11, LYZL2, LOC100506125, DDX23, AGPAT1, SLC22A23, H2AC6, H1-6, H2BC4, OR52N1, H4C3,
MIB1, KRT1, ANKRD52, MIR1-2, MIR133A1, KRT18, SPON1, FAM110C, OR52E2, IKBIP, OR52J3, ZNF740, TEKT4, IGFBP6, PITRM1, SPACA3, IRF9, CHPT1, TRIM68, OR52I2, OR52I1, KRTAP27-1, KRTAP23-1, ALKAL2, SYCP3,
PSMA8, ITGB7, RNF5, OR51B6, MIR548Q, APAF1, SH3YL1, SNORD48, SNORD52, ACP1, MYO3A, RRAS2, VWA7, HSPA1L, VARS1, LSM2, HSPA1B, HSPA1A, SP7, GARIN6, SMARCC2, MYL6, CS, OR51B2, MYL6B,
PAN2, CNPY2, TUBB2B, KMT2D, ITIH2, RRM1, RHEBL1, HTATIP2, LOC440028, BPHL, TEAD1, BCL2L2, PPP1R3E, PABPN1, BCL2L2-PABPN1, SNHG32, DHH, C2, EHMT2, APP, ZBTB12, CLK4, DHTKD1, MASTL, TRAF4,
OR52N2, CCDC178, COPB1, KCNH8, KIFC1, SFTA1P, ACBD5, APOF, HOMEZ, STAT2, WNT1, RIPK3, SOAT2, ANKRD26, YME1L1, DDN, SPRYD3, KRTAP11-1, KC6, LMBR1L, PSMA1, SWAP70, KRT4, KRT76, ARL2BPP2,
SLC44A4, GPBP1, CALCB, CALCA, OR51B5, IP6K3, GALNT18, OR52E8, CSAD, KRT82, CFAP54, SLC61A1, SNRPF, ZNF750, LRRC37A6P, PARVA, SLC22A17, LOC100287329, LOC283070, ADI1, REC8, NEDD8, NEDD8-MDP1, KRTAP8-1, DUSP6,
NUDT5, POC1B-GALNT4, GALNT4, SLFN12L, CHMP4A, TM9SF1, IPO4, TSSK4, MDP1, GMPR2, TINF2, GABRB2, LRP1, KRT3, KRT2, LOC100128908, C14orf119

Gene list: MDA-MB-330
disease: carcinoma (mammary gland primary) (Cell Line Ontology, CLO_0007635)
